# 20035976-Figure1C

Organism: Homo sapiens
Source: Harmonizome dataset GeneSigDB Published Gene Signatures
Set type: PubMedID
Association: gene-PubMedID associations by PubMedID of publication reporting gene signature
Measurement: association by data aggregation

Genes (25):
- ALPL (alkaline phosphatase, biomineralization associated)
- BGLAP (bone gamma-carboxyglutamate protein)
- BMP1 (bone morphogenetic protein 1)
- BMP10 (bone morphogenetic protein 10)
- BMP15 (bone morphogenetic protein 15)
- BMP2 (bone morphogenetic protein 2)
- BMP3 (bone morphogenetic protein 3)
- BMP4 (bone morphogenetic protein 4)
- BMP5 (bone morphogenetic protein 5)
- BMP6 (bone morphogenetic protein 6)
- BMP7 (bone morphogenetic protein 7)
- BMP8A (bone morphogenetic protein 8a)
- BMP8B (bone morphogenetic protein 8b)
- BMPR1A (bone morphogenetic protein receptor type 1A)
- BMPR1B (bone morphogenetic protein receptor type 1B)
- BMPR2 (bone morphogenetic protein receptor type 2)
- BST1 (bone marrow stromal cell antigen 1)
- BST2 (bone marrow stromal cell antigen 2)
- IBSP (integrin binding sialoprotein)
- MEPE (matrix extracellular phosphoglycoprotein)
- OTP (orthopedia homeobox)
- POSTN (periostin)
- PRG2 (proteoglycan 2, pro eosinophil major basic protein)
- SPP1 (secreted phosphoprotein 1)
- UBL7 (ubiquitin like 7)

Study: PMID:20035976
Link: http://genesigdb.org/genesigdb/signaturedetail.jsp?signatureId=20035976-Figure1C
